# ATOH7 (atonal bHLH transcription factor 7)

Organism: Homo sapiens
Source: ChEA3 tissue library, fibroblast
Content: genes co-expressed with the factor in samples of this tissue

Co-expressed genes (300):
RP11-96F8.1, OR9N1P, SRRM1P2, ART2P, CTD-2623H2.7, ASNSP3, RAB11AP1, RP11-305F5.2, CDC37P1, OR52A1, DEFB109A, PCNAP1, SLC4A9, NPM1P10, MAP2K4P1, RP5-1073F15.1, ATP6V1E1P1, FAM201B, GSTA9P, HNRNPA1P30, MYBPHL, DDX3P2, SLCO1C1, RP11-973N13.5, RP11-336F14.1,
RP11-231C14.6, RP11-64K10.1, TMEM253, RP11-60E8.4, RP11-589M4.2, AL138706.1, AC073072.6, MEMO1P1, TSSK2, RP11-95J11.1, RP11-1079J22.1, PRR25, CYP2T1P, DEFB109D, AL358852.1, RP11-591L14.2, SCGB1D4, GPR151, HNRNPA1P4, RP11-97O12.3, TPRKBP1, GEMIN8P4, SLC16A13, HNRNPA3P11, RP11-407P18.1,
SEPTIN14P12, PLA2G12AP1, SLC7A5P1, RPL15P4, RP11-756P10.7, BEST1, RP11-613M10.8, TMEM151A, TRBV7-3, SPINK8, OR51H2P, AC006262.11, RP11-541H12.1, FCN2, RP11-803B1.2, FAM194C, PVRIG, ZNF80, RNF225, HSD3BP4, CHRNB2, RNF17, NOS3, RXFP4, RP11-116B19.2,
CALCR, ANKRD60, CORO1A, LTB, RNF25, RP11-411B10.4, HBE1, IL12A, RP11-536C10.1, CTB-134H23.2, UBE2L4, RP11-814E24.1, C10orf55, MTND6P13, CLPSL1, VN1R78P, OR8B1P, RP11-588H23.5, KATNBL1P2, RP4-743O11.1, OR6V1, GTF3AP5, DMRTC1B, MRPS35P3, RP11-602M11.4,
MTND3P1, RP11-508N12.3, KCNA10, CNTNAP5, NKAIN3, RP11-216F5.1, BTBD8, DHRS11, AADACP1, OR14A2, RP11-895M11.2, RP11-212D19.5, WDR38, SACK1E, CTD-2666L21.2, TMCO2, TBC1D3G, BNIP3P4, NAGA, ISCA2P1, RP11-266L9.4, RP11-428L21.2, RP11-627K11.3, AC011999.1, HNRNPCP2,
ENPP7P4, OR9M1P, ZNF821, HRH3, OR7E130P, CDH23, YPEL4, AC010091.1, PRM1, LIPT2, SYCP2L, ZNF79, BNIP3P3, FAM25BP, CTA-313A17.5, RP11-44F21.4, RP11-597A11.3, RAD17, CTAGE6, PDZK1, TEX14, NR1H5P, ZNF625-ZNF20, CIMAP1A, UCMA,
SMAD1, SH3GL1P3, DDX10P1, ZNF346, CEP95, DDX53, RP11-574F21.3, TTC5, CCM2L, RIT2, RP11-460E7.8, ANO7L1, RP4-717I23.2, NDUFB4P11, CLDN23, MCCD1, TLCD1, RP11-237P21.1, RP11-90O23.1, YWHABP2, REC114, RP11-562I5.2, CALR3, C11orf52, RP11-579O24.1,
TBC1D3H, INSM2, AC008592.3, PTPRVP, PRDX3P1, AC007253.1, NOB1, FAM120AOS, RPL23P2, SDHDP6, RBM17P1, RASSF5, LPAR4, DUX4L32, PCP4L1, TTC23L, MTATP6P25, PGK2, CD1D, RP11-274E7.1, FETUB, OR2B2, WASHC2EP, RP11-18B3.2, ZNF28,
CTD-2537I9.19, HSD17B8, INPP1, CDH12P1, CDH12P3, RP11-974F13, TAS2R43, FCRLB, RP11-673D15.8, GPR18, NUPR2, UFD1, CTD-2278B20.1, CCDC89, PGAP2, FAM219B, SPACA5, DPM2, RP11-530N7.2, RP11-26J3.4, ZNF300P1, AC009237.10, GSTA3, MORN2, ADA,
TPCN2, HSPE1P11, IRF1, PKP3, H1-9P, USP9YP15, CFAP276, FST, LYPLAL1, MEGF11, SPINK7, IL15RA, IFNAR2, MS4A15, APOBEC3H, SMLR1, LENEP, MAT1A, CYP4F29P, CTC-441N14.4, CHST1, TRIM27, ICAM4, STYK1, RP3-355L5.3,
RP11-77K12.7, CCDC9B, ZNF790, RP11-22B23.1, ITM2B, RP11-475E11.2, PMS2P5, ACAP1, TRBVB, PEX16, RP11-339B21.8, OR52I1, CYP2C9, XKR8, CYB561D2, ZNF615, CRYZP2, CLUHP3, ZSCAN31, ZDHHC16, SNUPN, TSGA10IP, KLHDC9, ARMCX5, EXOSC4,
AC087163.2, POR, ZNF222, CYP3A7, AZGP1P2, PDCD2L, RP1-199J3.5, CTRB1, SAXO5, ZNF581, CACFD1, RP11-83M16.4, RAB3A, CORT, CAVIN4, CST2, CD80, SEMG1, CD52, SNX32, KIAA1671, EDEM2, NDUFB9P2, BSCL2, POLR2C
